Gene list: ada2
Species: Homo sapiens
Database: Harmonizome dataset GeneRIF Biological Term Annotations
Set type: biological term
Association: gene-biological term associations from literature-supported statements describing functions of genes
Measurement: association by literature curation

Genes (8):
- ACP1 (acid phosphatase 1)
- ADA (adenosine deaminase)
- ADA2 (adenosine deaminase 2)
- ADAR (adenosine deaminase RNA specific)
- ATXN7 (ataxin 7)
- KAT2A (lysine acetyltransferase 2A)
- KAT2B (lysine acetyltransferase 2B)
- TADA2B (transcriptional adaptor 2B)
